GO term: mitochondrial RNA catabolic process
Species: Drosophila melanogaster
Database: Gene Ontology annotations
Description: The chemical reactions and pathways resulting in the breakdown of RNA transcribed from the mitochondrial genome and occurring in the mitochondrion.
Identifier: GO:0000957
Parent terms: is a mitochondrial RNA metabolic process; is a RNA catabolic process
Child terms with annotated genes: mitochondrial mRNA catabolic process (2); mitochondrial RNA surveillance (1)
Aspect: biological process
Evidence codes: IBA biological aspect of ancestor; IMP mutant phenotype; ISS sequence or structural similarity

Genes annotated directly (3):
- P32 (P32): involved in, ISS; IBA
- PNPase (Polynucleotide phosphorylase): involved in, IMP PMID:31365523; ISS
- Suv3 (Suv3 helicase): involved in, IMP PMID:26152302; IMP PMID:31365523

Further genes annotated to more specific terms (2):
CG10214, CG31759
